TG(20:0/22:5(4Z,7Z,10Z,13Z,16Z)/20:5(5Z,8Z,11Z,14Z,17Z))
Homo sapiens, Harmonizome dataset HMDB Metabolites of Enzymes

Link: http://www.hmdb.ca/metabolites/HMDB46071
Set type: metabolite
Association: protein-metabolite associations by manual literature curation
Measurement: association by literature curation

Genes (34):
- APOA1 (apolipoprotein A1)
- APOA4 (apolipoprotein A4)
- APOA5 (apolipoprotein A5)
- APOB (apolipoprotein B)
- APOC3 (apolipoprotein C3)
- APOE (apolipoprotein E)
- CD36 (CD36 molecule (CD36 blood group))
- CEL (carboxyl ester lipase)
- CES1 (carboxylesterase 1)
- CETP (cholesteryl ester transfer protein)
- CPT1A (carnitine palmitoyltransferase 1A)
- CPT1B (carnitine palmitoyltransferase 1B)
- CPT2 (carnitine palmitoyltransferase 2)
- DGAT1 (diacylglycerol O-acyltransferase 1)
- DGAT2 (diacylglycerol O-acyltransferase 2)
- LIPA (lipase A, lysosomal acid type)
- LIPC (lipase C, hepatic type)
- LIPE (lipase E, hormone sensitive type)
- LIPF (lipase F, gastric type)
- LIPG (lipase G, endothelial type)
- LPL (lipoprotein lipase)
- MGLL (monoglyceride lipase)
- MOGAT1 (monoacylglycerol O-acyltransferase 1)
- MOGAT2 (monoacylglycerol O-acyltransferase 2)
- MOGAT3 (monoacylglycerol O-acyltransferase 3)
- MTTP (microsomal triglyceride transfer protein)
- P4HB (prolyl 4-hydroxylase subunit beta)
- PLB1 (phospholipase B1)
- PNLIP (pancreatic lipase)
- PNLIPRP1 (pancreatic lipase related protein 1)
- PNLIPRP2 (pancreatic lipase related protein 2 (gene/pseudogene))
- PNPLA3 (patatin like domain 3, 1-acylglycerol-3-phosphate O-acyltransferase)
- PNPLA4 (patatin like domain 4, phospholipase and triacylglycerol lipase)
- SLC27A1 (solute carrier family 27 member 1)
